# Vertebral fusion

Organism: Homo sapiens
Source: Human Phenotype Ontology gene annotations

A developmental defect leading to the union of two adjacent vertebrae.

Genes with this phenotype in their diseases (38):
- CHRNA1 (cholinergic receptor nicotinic alpha 1 subunit): lethal multiple pterygium syndrome (OMIM:253290)
- HGD (homogentisate 1,2-dioxygenase): alkaptonuria (OMIM:203500)
- MESP2 (mesoderm posterior bHLH transcription factor 2): spondylocostal dysostosis 1, autosomal recessive (OMIM:277300, 4/5)
- FKRP (fukutin related protein): muscular dystrophy-dystroglycanopathy type B5 (OMIM:606612); autosomal recessive limb-girdle muscular dystrophy type 2I (OMIM:607155)
- NADSYN1 (NAD synthetase 1): vertebral, cardiac, renal, and limb defects syndrome 3 (OMIM:618845)
- CHRND (cholinergic receptor nicotinic delta subunit): lethal multiple pterygium syndrome (OMIM:253290)
- CTBP1 (C-terminal binding protein 1): Wolf-Hirschhorn syndrome (OMIM:194190)
- GPC4 (glypican 4): Simpson-Golabi-Behmel syndrome (ORPHA:373, very frequent)
- SALL4 (spalt like transcription factor 4): Acro-renal-ocular syndrome (ORPHA:959, occasional)
- NOTCH3 (notch receptor 3): lateral meningocele syndrome (OMIM:130720, 2/6)
- FN1 (fibronectin 1): Spondylometaphyseal dysplasia, 'corner fracture' type (ORPHA:93315, occasional)
- GPC3 (glypican 3): Simpson-Golabi-Behmel syndrome (ORPHA:373, very frequent)
- PORCN (porcupine O-acyltransferase): Focal dermal hypoplasia (ORPHA:2092, occasional)
- HES7 (hes family bHLH transcription factor 7): spondylocostal dysostosis 4, autosomal recessive (OMIM:613686, 1/1)
- SIX6 (SIX homeobox 6): anophthalmia/microphthalmia-esophageal atresia syndrome (OMIM:206900)
- CHRNG (cholinergic receptor nicotinic gamma subunit): lethal multiple pterygium syndrome (OMIM:253290)
- ROR2 (ROR family WNT receptor 2): autosomal recessive Robinow syndrome (OMIM:268310); brachydactyly type B1 (OMIM:113000)
- TMCO1 (transmembrane and coiled-coil domains 1): craniofacial dysmorphism, skeletal anomalies, and impaired intellectual development 1 (OMIM:213980, 6/11)
- MYH3 (myosin heavy chain 3): contractures, pterygia, and spondylocarpotarsal fusion syndrome 1A (OMIM:178110, 5/8); Spondylocarpotarsal synostosis (ORPHA:3275, frequent)
- ANKRD11 (ankyrin repeat domain 11): KBG syndrome (ORPHA:2332, frequent); KBG syndrome (OMIM:148050)
- PUF60 (poly(U) binding splicing factor 60): 8q24.3 microdeletion syndrome (OMIM:615583, 1/6)
- FLNB (filamin B): spondylocarpotarsal synostosis syndrome (OMIM:272460); Larsen syndrome (OMIM:150250, 8/16); Spondylocarpotarsal synostosis (ORPHA:3275, frequent)
- SMAD4 (SMAD family member 4): Myhre syndrome (OMIM:139210)
- SUFU (SUFU negative regulator of hedgehog signaling): Gorlin syndrome (ORPHA:377, frequent)
- NSD2 (nuclear receptor binding SET domain protein 2): Wolf-Hirschhorn syndrome (OMIM:194190)
- CPLX1 (complexin 1): Wolf-Hirschhorn syndrome (OMIM:194190)
- FGFRL1 (fibroblast growth factor receptor like 1): Wolf-Hirschhorn syndrome (OMIM:194190)
- KANSL1 (KAT8 regulatory NSL complex subunit 1): Koolen-de Vries syndrome (OMIM:610443, occasional)
- SOX5 (SRY-box transcription factor 5): Developmental and speech delay due to SOX5 deficiency (ORPHA:313892, frequent)
- PTCH2 (patched 2): Gorlin syndrome (ORPHA:377, frequent)
- LETM1 (leucine zipper and EF-hand containing transmembrane protein 1): Wolf-Hirschhorn syndrome (OMIM:194190)
- WHCR (Wolf-Hirschhorn syndrome): Wolf-Hirschhorn syndrome (OMIM:194190)
- GDF5 (growth differentiation factor 5): multiple synostoses syndrome 2 (OMIM:610017)
- SOX2 (SRY-box transcription factor 2): anophthalmia/microphthalmia-esophageal atresia syndrome (OMIM:206900)
- TBX6 (T-box transcription factor 6): spondylocostal dysostosis 5 (OMIM:122600, 3/3)
- COL2A1 (collagen type II alpha 1 chain): Spondylometaphyseal dysplasia, 'corner fracture' type (ORPHA:93315, occasional)
- DLL3 (delta like canonical Notch ligand 3): spondylocostal dysostosis 1, autosomal recessive (OMIM:277300, 4/5)
- PTCH1 (patched 1): Gorlin syndrome (ORPHA:377, frequent); basal cell nevus syndrome 1 (OMIM:109400)

Further genes annotated to more specific terms (38):
PLOD2 NTN1 CHN1 AEBP1 DKK1 FEM1B MAP3K7 BMPER FUZ IL1RN ASXL2 CHD4 VANGL1 MYO18B ABCC6 RAD51 FGFR2 FANCI ENPP1 ZIC3 NOG ACVR1 RBM8A CDH11 FLNA
WBP11 GDF6 MAFB SF3B2 KDM6B GDF3 TBX5 AFF4 MEOX1 ASH1L DNAL4 DCC FGD1

Identifier: HP:0002948
Synonyms: Congenital spinal fusion; Congenitally fused vertebrae; Fusion of vertebral bodies; Vertebral body fusion
Parent terms: is a Vertebral segmentation defect; is a Synostosis of joints
Child terms with annotated genes: Fused cervical vertebrae (36); Block vertebrae (6); Anterior vertebral fusion (1); Abnormal vertebral segmentation and fusion (11); Fused thoracic vertebrae (1)
